# Ecm2

Organism: Mus musculus
Source: miEAA, miRTarBase mature

microRNAs (15):
mmu-miR-10a-5p, mmu-miR-1843b-3p, mmu-miR-546, mmu-miR-196b-5p, mmu-miR-804, mmu-miR-665-3p, mmu-miR-10b-5p, mmu-miR-495-3p, mmu-miR-1192, mmu-miR-196a-5p, mmu-miR-339-5p, mmu-miR-1839-5p, mmu-miR-5126, mmu-miR-5099, mmu-miR-706
